# thymus cancer

Organism: Homo sapiens
Source: Rat Genome Database disease ontology annotations
Further genes annotated only to more specific terms: 4244
Evidence codes: IAGP association of genotype and phenotype

An immune system cancer located in the thymus.

Genes annotated directly (1):
- ATM (ATM serine/threonine kinase): IAGP from ClinVar PMID:11606401

Identifier: DOID:3277
Synonyms: cancer of the thymus; cancer of thymus; thymic cancer; thymic cancers; thymus cancers
Parent terms: is a lymphatic system cancer; is a endocrine gland cancer; is a thoracic cancer; is a Thymus Neoplasms
Child terms with annotated genes: thymoma (4245)
